# central nervous system projection neuron axonogenesis (GO:0021952)

Organism: Mus musculus
Source: miEAA, GO Annotations indirect mature

microRNAs (55):
- mmu-miR-1192
- mmu-miR-124-3p
- mmu-miR-425-5p
- mmu-miR-466b-3p
- mmu-miR-1943-5p
- mmu-miR-330-5p
- mmu-miR-2183
- mmu-miR-5101
- mmu-miR-466m-3p
- mmu-miR-466k
- mmu-miR-15a-5p
- mmu-miR-211-5p
- mmu-miR-340-5p
- mmu-miR-204-5p
- mmu-miR-466f
- mmu-miR-467g
- mmu-miR-145a-5p
- mmu-miR-760-3p
- mmu-miR-7b-5p
- mmu-miR-466p-3p
- mmu-miR-326-3p
- mmu-miR-129-5p
- mmu-miR-3473a
- mmu-miR-200a-3p
- mmu-miR-200b-3p
- mmu-miR-466l-5p
- mmu-miR-134-5p
- mmu-miR-185-5p
- mmu-miR-466d-3p
- mmu-miR-377-3p
- mmu-miR-26a-5p
- mmu-miR-466o-3p
- mmu-miR-29a-3p
- mmu-miR-136-5p
- mmu-miR-3065-5p
- mmu-miR-466c-3p
- mmu-miR-1b-5p
- mmu-miR-1958
- mmu-miR-466d-5p
- mmu-miR-452-3p
- mmu-miR-466e-3p
- mmu-miR-3085-3p
- mmu-miR-541-5p
- mmu-miR-128-3p
- mmu-miR-149-5p
- mmu-miR-882
- mmu-let-7b-5p
- mmu-miR-297b-3p
- mmu-miR-3064-5p
- mmu-miR-132-3p
- mmu-miR-181a-5p
- mmu-miR-466i-5p
- mmu-miR-466a-3p
- mmu-miR-495-3p
- mmu-miR-34b-5p
